# metachromatic leukodystrophy

Organism: Homo sapiens
Source: Alliance of Genome Resources disease annotations
Evidence codes: IAGP association of genotype and phenotype; IEA electronic annotation

A sphingolipidosis characterized by the accumulation of sulfatides in cells, especially the myelin producing cells of the nervous system.

Associated genes (3):
- PSAP (prosaposin): implicated via orthology, IEA based on Psap (Mmu) | implicated, IAGP
- ARSA (arylsulfatase A): implicated, IAGP PMID:15026521; IAGP PMID:15375602; IAGP | implicated via orthology, IEA based on Arsa (Mmu)
- MAL (mal, T cell differentiation protein (MAL blood group)): implicated, IAGP PMID:15193296

Further genes annotated to more specific terms (2):
- PSAPL1 (prosaposin like 1)
- SFTPB (surfactant protein B)

Identifier: DOID:10581
Synonyms: ARSA deficiency; arylsulfatase A deficiency; Arylsulfatase A Deficiency Disease; Cerebral sclerosis, Diffuse, Metachromatic Form; cerebroside sulfatase deficiency; Cerebroside Sulphatase Deficiency Disease
Parent terms: is a sphingolipidosis; is a Sulfatidosis; is a Hereditary Central Nervous System Demyelinating Diseases
Child terms with annotated genes: combined saposin deficiency (3)
